FAM124A
Homo sapiens, miEAA, miRTarBase mature

microRNAs (9):
- hsa-miR-181b-3p
- hsa-miR-1304-3p
- hsa-miR-6836-3p
- hsa-miR-4420
- hsa-miR-3152-5p
- hsa-miR-4774-3p
- hsa-miR-181b-2-3p
- hsa-miR-5002-3p
- hsa-miR-129-5p
